Gene set: myotubularin
Organism: Homo sapiens
Source: Harmonizome dataset GeneRIF Biological Term Annotations
Set type: biological term
Association: gene-biological term associations from literature-supported statements describing functions of genes
Measurement: association by literature curation

Genes (11):
- MTM1 (myotubularin 1)
- PIKFYVE (phosphoinositide kinase, FYVE-type zinc finger containing)
- SBF1 (SET binding factor 1)
- RAC1 (Rac family small GTPase 1)
- MTMR6 (myotubularin related protein 6)
- MTMR1 (myotubularin related protein 1)
- MTMR4 (myotubularin related protein 4)
- MTMR12 (myotubularin related protein 12)
- MTMR2 (myotubularin related protein 2)
- AKT1 (AKT serine/threonine kinase 1)
- MTMR3 (myotubularin related protein 3)
